regulation of cytoplasmic mrna processing body assembly
Homo sapiens, Harmonizome dataset GO Biological Process Annotations

Any process that modulates the rate, frequency, or extent of the aggregation, arrangement and bonding together of proteins and RNA molecules to form a cytoplasmic mRNA processing body. (Gene Ontology, GO_0010603)

Link: http://amigo.geneontology.org/amigo/term/GO:0010603
Set type: biological process
Association: gene-biological process associations from curated gene annotations
Measurement: association by literature curation

Genes (8):
- PAN3 (poly(A) specific ribonuclease subunit PAN3)
- PATL2 (PAT1 homolog 2)
- CNOT2 (CCR4-NOT transcription complex subunit 2)
- ATXN2L (ataxin 2 like)
- CNOT6 (CCR4-NOT transcription complex subunit 6)
- ATXN2 (ataxin 2)
- CNOT1 (CCR4-NOT transcription complex subunit 1)
- CNOT6L (CCR4-NOT transcription complex subunit 6 like)
